GO term: rixosome complex
Species: Rattus norvegicus
Database: Gene Ontology annotations
Description: A conserved RNA endonuclease complex required for spreading and epigenetic inheritance of heterochromatin. The rixosome contains six unique subunits: three structural subunits (Crb3, Rix1, and Ipi1) which form the core of the complex, and three catalytic subunits (the endonuclease Las1, the polynucleotide kinase Grc3, and the AAA-type ATPase Mdn1), which are involved in the processing of ribosomal RNA precursors. All subunits are essential for viability and are conserved from yeast to mammals, including humans.
Identifier: GO:0120330
Parent terms: is a endoribonuclease complex
Aspect: cellular component
Evidence codes: IBA biological aspect of ancestor; IEA electronic annotation; ISO sequence orthology

Genes annotated directly (3):
- Wdr18 (WD repeat domain 18): part of, IBA; ISO
- Senp3 (SUMO specific peptidase 3): part of, ISO
- Pelp1 (proline, glutamate and leucine rich protein 1): part of, ISO

Genes annotated directly: part of, IEA; ISO (4):
Las1l, Mdn1, Nol9, Tex10
